GO0051896 regulation of protein kinase b signaling cascade
Homo sapiens, miEAA, miRWalk GO mature

microRNAs (15):
- hsa-miR-335-5p
- hsa-miR-218-5p
- hsa-miR-877-5p
- hsa-miR-17-5p
- hsa-miR-7-5p
- hsa-miR-155-5p
- hsa-miR-130b-3p
- hsa-miR-18a-5p
- hsa-miR-200c-3p
- hsa-miR-183-5p
- hsa-miR-93-5p
- hsa-miR-708-5p
- hsa-miR-320a-3p
- hsa-miR-31-3p
- hsa-miR-19b-3p
